Breast_Glinsky04_6genes_survival
Homo sapiens, GeneSigDB

Table 1 Gene expression signatures predicting survival of breast cancer patients

Tissue: Breast
Study organism: Human
Platform: affy_HG-U95Av2
Source paper: PMID 15073102, Table1a1

Genes (6):
BBC3, FGF18, FLT1, GSTM3, MS4A7, TGFB3
